# NONHSAG007751

Organism: Homo sapiens
Source: miEAA, NPInter mature

microRNAs (13):
hsa-miR-378f, hsa-miR-378h, hsa-miR-378c, hsa-miR-300, hsa-miR-378e, hsa-miR-422a, hsa-miR-670-5p, hsa-miR-381-3p, hsa-miR-378a-5p, hsa-miR-655-3p, hsa-miR-378b, hsa-miR-378i, hsa-miR-378d
